Organism: Homo sapiens
Source: Human Phenotype Ontology gene annotations

Genes with this phenotype in their diseases (26):
- ALX1 (ALX homeobox 1): frontonasal dysplasia - severe microphthalmia - severe facial clefting syndrome (OMIM:613456, 3/3)
- ASXL2 (ASXL transcriptional regulator 2): Shashi-Pena syndrome (OMIM:617190, 1/6)
- BICRA (BRD4 interacting chromatin remodeling complex associated protein): Coffin-Siris syndrome 12 (OMIM:619325, 2/12)
- CPLX1 (complexin 1): Wolf-Hirschhorn syndrome (OMIM:194190, frequent)
- CTBP1 (C-terminal binding protein 1): Wolf-Hirschhorn syndrome (OMIM:194190, frequent)
- DLK1 (delta like non-canonical Notch ligand 1): Kagami-Ogata syndrome due to paternal uniparental disomy of chromosome 14 (ORPHA:96334, occasional)
- DPM1 (dolichyl-phosphate mannosyltransferase subunit 1, catalytic): DPM1-CDG (ORPHA:79322, occasional)
- FGFRL1 (fibroblast growth factor receptor like 1): Wolf-Hirschhorn syndrome (OMIM:194190, frequent)
- H4C5 (H4 clustered histone 5): Tessadori-Van Haaften neurodevelopmental syndrome 3 (OMIM:619950, 1/17)
- INTS11 (integrator complex subunit 11): neurodevelopmental disorder with motor and language delay, ocular defects, and brain abnormalities (OMIM:620428, 1/1)
- INTS8 (integrator complex subunit 8): neurodevelopmental disorder with cerebellar hypoplasia and spasticity (OMIM:618572, 3/3)
- LETM1 (leucine zipper and EF-hand containing transmembrane protein 1): Wolf-Hirschhorn syndrome (OMIM:194190, frequent)
- LMBRD2 (LMBR1 domain containing 2): developmental delay with variable neurologic and brain abnormalities (OMIM:619694, 1/10)
- MEG3 (maternally expressed 3): Kagami-Ogata syndrome due to paternal uniparental disomy of chromosome 14 (ORPHA:96334, occasional)
- NBAS (NBAS subunit of NRZ tethering complex): short stature-optic atrophy-Pelger-Huët anomaly syndrome (OMIM:614800, 31/34)
- NF1 (neurofibromin 1): Neurofibromatosis type 1 due to NF1 mutation or intragenic deletion (ORPHA:363700, occasional)
- NSD2 (nuclear receptor binding SET domain protein 2): Wolf-Hirschhorn syndrome (OMIM:194190, frequent)
- PUS7 (pseudouridine synthase 7): intellectual developmental disorder with abnormal behavior, microcephaly, and short stature (OMIM:618342, 1/3)
- RSPO2 (R-spondin 2): Humerofemoral Hypoplasia with Radiotibial Ray Deficiency (OMIM:618022, 1/4)
- RTL1 (retrotransposon Gag like 1): Kagami-Ogata syndrome due to paternal uniparental disomy of chromosome 14 (ORPHA:96334, occasional)
- SPOP (speckle type BTB/POZ protein): neurodevelopmental disorder with microcephaly and dysmorphic facies (OMIM:618828, 1/2)
- SPTBN1 (spectrin beta, non-erythrocytic 1): developmental delay, impaired speech, and behavioral abnormalities (OMIM:619475, 1/29)
- TASP1 (taspase 1): Suleiman-El-Hattab syndrome (OMIM:618950, 2/4)
- TMEM53 (transmembrane protein 53): craniotubular dysplasia, Ikegawa type (OMIM:619727, 1/5)
- TP53RK (TP53 regulating kinase): Galloway-Mowat syndrome 4 (OMIM:617730, 1/4)
- WHCR (Wolf-Hirschhorn syndrome): Wolf-Hirschhorn syndrome (OMIM:194190, frequent)

Phenotype: Prominent glabella
Forward protrusion of the glabella.
Identifier: HP:0002057
Synonyms: Convex glabella; Hyperplasia of glabella; Prominent area between the eyebrows; Protruding area between the eyebrows
Parent terms: is a Abnormality of the glabella
